Organism: Mus musculus
Source: CellMarker 2.0
Tissue: Ovary
Condition: Epithelial ovarian cancer

Marker genes (3):
- Cd14 (CD14 antigen): experiment (PMID 31049165)
- Cd163 (CD163 antigen): experiment (PMID 31049165)
- Cd68 (CD68 antigen): experiment (PMID 31049165)

Cell type: Macrophage, Ovary, Epithelial ovarian cancer
Cell Ontology: CL:0000235
Papers: Interrelations of Sphingolipid and Lysophosphatidate Signaling with Immune System in Ovarian Cancer. Computational and structural biotechnology journal 2019 (PMID 31049165)
